# tRNA binding

Organism: Homo sapiens
Source: Harmonizome dataset GO Molecular Function Annotations 2025
Set type: molecular function
Association: gene-molecular function associations from curated gene annotations
Measurement: association by literature curation

Interacting selectively and non-covalently with transfer RNA. (Gene Ontology, GO_0000049)

Genes (53):
AIMP1, ALKBH1, ALKBH8, CARS1, CTU1, DALRD3, DARS2, EEF1A1, EIF2A, EIF2AK4, EIF2S3, EIF2S3B, EIF5B, ELP5, FARS2, GTPBP1, GTSF1, HSD17B10, IFIT5, IGHMBP2, KARS1, KDELR2, MRPS27, MTRES1, MTRFR,
NAT10, NEMF, NSUN2, NSUN6, PSTK, PTCD1, PUS1, QTRT2, RPUSD4, SARS1, SARS2, SEPSECS, SLFN11, SLFN13, SSB, TERT, THG1L, TRMT10A, TRMT10B, TRMT10C, TRMT9B, TRNAU1AP, TRNT1, TYW5, WDR6,
XPOT, YARS2, YRDC

Link: http://amigo.geneontology.org/amigo/term/GO:0000049
